Set: pancreatic bud
Species: Danio rerio
Database: FishEnrichr library Phenotype GeneRIF
Set type: genes linked to the term through PubMed papers that mention both

Genes (17):
- anxa4 (annexin A4)
- arxa (aristaless related homeobox a)
- ascl1b (achaete-scute family bHLH transcription factor 1b)
- bmp2a (bone morphogenetic protein 2a)
- fgf10a (fibroblast growth factor 10a)
- fgf24 (fibroblast growth factor 24)
- lamb1a (laminin subunit beta 1a)
- lnx2a (ligand of numb-protein X 2a)
- lnx2b (ligand of numb-protein X 2b)
- nav3 (neuron navigator 3)
- neurod1 (neuronal differentiation 1)
- neurog3 (neurogenin 3)
- pax4 (paired box 4)
- pthlha (parathyroid hormone-like hormone a)
- rbp4 (retinol binding protein 4, plasma)
- septin7b (septin 7b)
- zfyve9a (zinc finger, FYVE domain containing 9a)
